Relations of Homo sapiens EIF4EBP1 in curated interaction databases, through Pathway Commons

EIF4EBP1 interacts with AGO2 (IntAct/DIP/BioGRID) [PMID 20671708]; AKT1 (IntAct/BioGRID/HPRD) [PMID 11777913, 25241761]; AKT2 (BioGRID) [PMID 26344197]; AKT3 (BioGRID) [PMID 26344197]; ANGEL1 (BioGRID) [PMID 24981860]; ATM (BioGRID/HPRD) [PMID 9806882, 10608806, 10713094]; BTBD1 (BioGRID) [PMID 33961781]; BUB1 (IntAct/BioGRID/HPRD) [PMID 10198256, 25241761]; CARM1 (BioGRID) [PMID 33961781]; CHMP2A (BioGRID) [PMID 26344197]; CHTF8 (IntAct/BioGRID) [PMID 16189514]; CRMP1 (BioGRID) [PMID 33961781]; CSNK2A1 (HPRD) [PMID 9806882]; CSNK2A2 (HPRD) [PMID 9806882]; CYFIP1 (IntAct) [PMID 18805096]; DDIT4L (IntAct/BioGRID) [PMID 32296183]; DDX1 (BioGRID) [PMID 26344197]; DERPC (IntAct) [PMID 16189514]; DHRS2 (HPRD) [PMID 11438723]; EGFR (IntAct/BioGRID) [PMID 35384245]; EID1 (IntAct) [PMID 17353931]; EIF3A (BioGRID) [PMID 24981860]; EIF3B (BioGRID) [PMID 24981860]; EIF3C (BioGRID) [PMID 24981860]; EIF3D (BioGRID) [PMID 24981860].
EIF4EBP1 interacts with EIF3E (BioGRID) [PMID 24981860]; EIF3F (BioGRID) [PMID 24981860]; EIF3G (BioGRID) [PMID 24981860]; EIF3H (BioGRID) [PMID 24981860]; EIF3I (BioGRID) [PMID 24981860]; EIF3K (BioGRID) [PMID 24981860]; EIF3L (BioGRID) [PMID 24981860]; EIF3M (BioGRID) [PMID 24981860]; EIF4A2 (BioGRID) [PMID 24981860]; EIF4E (BIND/IntAct/DIP/BioGRID/HPRD) [PMID 7651417, 7935836, 10022874, 10364159, 10394359, 10405182 and 43 more]; EIF4E1B (IntAct/BioGRID) [PMID 32296183, 33961781]; EIF4E2 (IntAct/BioGRID) [PMID 15094042, 28698298, 32296183, 33961781]; EIF4EBP2 (BioGRID) [PMID 24981860]; EIF4ENIF1 (BioGRID) [PMID 24981860]; EIF4G1 (BioGRID) [PMID 24981860]; EIF4G3 (BioGRID) [PMID 24981860]; ERBB2 (IntAct/BioGRID) [PMID 35384245]; FBXO11 (BioGRID) [PMID 33961781]; FLNB (BioGRID) [PMID 26344197]; FMR1 (IntAct) [PMID 18805096]; GGA1 (BioGRID) [PMID 26344197]; GSK3B (IntAct/BioGRID) [PMID 21900206]; HNRNPA1 (BioGRID) [PMID 26344197]; HNRNPAB (BioGRID) [PMID 26344197]; HSP90AB1 (IntAct) [PMID 19375531].
EIF4EBP1 interacts with IRAK4 (BioGRID) [PMID 15927069]; KLHL25 (BioGRID) [PMID 22578813]; LATS1 (BioGRID) [PMID 22641346]; LMO2 (IntAct/BioGRID) [PMID 32296183]; LRPAP1 (BioGRID) [PMID 16798736]; LRRK2 (BioGRID) [PMID 18701920, 20090955, 23082216]; MAPK1 (BioGRID/HPRD) [PMID 9405468, 12665511]; MAPK14 (BioGRID/HPRD) [PMID 11777913, 20090955]; MAPKAPK5 (IntAct/BioGRID/HPRD) [PMID 9628874, 25241761]; MEOX1 (IntAct/BioGRID) [PMID 32296183]; MLST8 (BioGRID) [PMID 18955708]; MTOR (IntAct/BioGRID/HPRD) [PMID 9465032, 10971657, 11438723, 12150925, 12150926, 12604610 and 24 more]; MVD (IntAct/HPRD) [PMID 16169070]; PCBP3 (BioGRID) [PMID 33961781]; PICK1 (IntAct/BioGRID) [PMID 32296183]; POU6F2 (IntAct/BioGRID) [PMID 32296183]; PPP2R2A (BioGRID) [PMID 16899564]; PRKCA (BioGRID) [PMID 15927069]; PRKDC (BioGRID) [PMID 10713094]; PTPA (BioGRID) [PMID 18337751]; REL (IntAct/BioGRID) [PMID 25416956, 32296183]; RHEBL1 (HPRD) [PMID 16098514]; RICTOR (BioGRID) [PMID 18606717]; RORC (HPRD) [PMID 10405182]; RPS27L (BioGRID) [PMID 24981860].
EIF4EBP1 interacts with RPS6 (DIP) [PMID 18955708]; RPS6KA5 (HPRD) [PMID 11777913]; RPTOR (IntAct/BioGRID/HPRD) [PMID 12150926, 12604610, 12665511, 12747827, 12912989, 15767663 and 13 more]; SHMT2 (BioGRID) [PMID 26344197]; SLMAP (IntAct/BioGRID) [PMID 24255178]; STK3 (BioGRID) [PMID 20090955]; TCF4 (IntAct/BioGRID) [PMID 25416956]; TRIM14 (BioGRID) [PMID 29053956]; TRIM25 (BioGRID) [PMID 29117863]; UBAC1 (IntAct/BioGRID) [PMID 17353931]; YJU2 (BioGRID) [PMID 26344197]; ZNF655 (IntAct/BioGRID) [PMID 32296183]; ZRANB1 (BioGRID) [PMID 35944360].